Phenotype: aortic valve hyperplasia
Species: Mus musculus
Database: Mouse Genome Informatics, Mammalian Phenotype annotations of single-gene genotypes
Description: increase in the number of normal cells in normal arrangement in the aortic valve, typically resulting in increased size
Identifier: MP:0031568
Synonyms: aortic semi-lunar valve hyperplasia; aortic semilunar valve hyperplasia; hyperplastic aortic valve; left arterial valve hyperplasia; left semi-lunar valve hyperplasia; left semilunar valve hyperplasia
Parent terms: is a enlarged aortic valve; is a semilunar valve hyperplasia

Genes whose perturbation gives this phenotype (1):
- Efnb2 (ephrin B2): Efnb2<tm1Henk>/Efnb2<tm1Henk> PMID:15223333
